# regulation of rhodopsin mediated signaling pathway

Organism: Homo sapiens
Source: Harmonizome dataset GO Biological Process Annotations 2015
Set type: biological process

Any process that modulates the frequency, rate or extent of rhodopsin-mediated signaling. (Gene Ontology, GO_0022400)

Genes (28):
PRKCQ, NMT1, RCVRN, PPEF1, GNAT1, GUCY2F, RGS9BP, CNGA1, RGS9, FNTA, PDE6B, PRKCA, RHO, METAP1, SAG, METAP2, GNB1, NMT2, PDE6G, CNGB1, GUCA1B, GNGT1, PDE6A, GUCY2D, GUCA1C,
GRK1, GUCA1A, GNB5

Link: http://amigo.geneontology.org/amigo/term/GO:0022400
